mating projection tip cell wall disassembly
Candidozyma auris, Gene Ontology annotations

Any fungal-type cell wall disassembly that is involved in conjugation with cellular fusion, where the cell wall is locally disassembled to enable conjugation with cellular fusion.

Identifier: GO:1904541
Synonyms: fungal-type cell wall disassembly involved in conjugation with cellular fusion
Parent terms: is a fungal-type cell wall disassembly; part of conjugation with cellular fusion
Aspect: biological process
Evidence codes: IEA electronic annotation

Genes annotated directly (3):
- B9J08_003480: acts upstream of or within, IEA
- B9J08_002109: acts upstream of or within, IEA
- XOG1 (glucan 1,3-beta-glucosidase): acts upstream of or within, IEA
